Organism: Gallus gallus
Source: Gene Ontology annotations
Aspect: biological process
Evidence codes: IBA biological aspect of ancestor; IEA electronic annotation

Genes annotated directly (3):
- RAB21 (RAB21, member RAS oncogene family): involved in, IEA
- RALA (RAS like proto-oncogene A): involved in, IBA; IEA
- TPCN2 (two pore segment channel 2): involved in, IEA

Genes annotated directly: involved in, IBA (5):
- SEPTIN2L (septin 2 like)
- RAB28 (RAB28, member RAS oncogene family)
- RAB37 (RAB37, member RAS oncogene family)
- SEPTIN4 (septin 4)
- RAB33B (RAB33B, member RAS oncogene family)

Further genes annotated to more specific terms (73):
- A0A8V1AB59
- ANXA1 (annexin A1)
- AP1G1 (adaptor related protein complex 1 gamma 1 subunit)
- ATP13A2 (ATPase 13A2)
- ATP9A (ATPase phospholipid transporting 9A (putative))
- C12orf4 (C12orf4 homolog)
- CACNA1F (calcium voltage-gated channel subunit alpha1 F)
- CACNA1G (calcium voltage-gated channel subunit alpha1 G)
- CACNA1S (calcium voltage-gated channel subunit alpha1 S)
- CACNB4 (calcium voltage-gated channel auxiliary subunit beta 4)
- CADPS (calcium dependent secretion activator)
- CADPS2 (calcium dependent secretion activator 2)
- CBARP (CACN beta subunit associated regulatory protein)
- CHMP2A (charged multivesicular body protein 2A)
- CPLX1 (complexin 1)
- CSPG5 (chondroitin sulfate proteoglycan 5)
- DOC2B (double C2 domain beta)
- DTNBP1 (dystrobrevin binding protein 1)
- DVL1 (dishevelled segment polarity protein 1)
- EXPH5 (exophilin 5)
- FBXL20 (F-box and leucine rich repeat protein 20)
- FBXO45 (F-box protein 45)
- FES (FES proto-oncogene, tyrosine kinase)
- FGB (fibrinogen beta chain)
- FGG (fibrinogen gamma chain)
- FGR (FGR proto-oncogene, Src family tyrosine kinase)
- HGS (hepatocyte growth factor-regulated tyrosine kinase substrate)
- HYAL3 (hyaluronoglucosaminidase 3)
- ITGB2 (integrin subunit beta 2)
- LAMP1 (lysosomal associated membrane protein 1)
- LRRK2 (leucine rich repeat kinase 2)
- MC5R (melanocortin 5 receptor)
- NCKAP1L (NCK associated protein 1 like)
- PARK2 (parkin RBR E3 ubiquitin protein ligase)
- PREPL (prolyl endopeptidase-like)
- PRKCB (protein kinase C beta)
- RAB3A (RAB3A, member RAS oncogene family)
- RAB7A (RAB7A, member RAS oncogene family)
- RAP1B (RAP1B, member of RAS oncogene family)
- RIMS1
- RIMS2
- RIMS3
- RIMS4
- RPH3A (rabphilin 3A)
- RPH3AL (rabphilin 3A-like (without C2 domains))
- SDC1 (syndecan 1)
- SDC4 (syndecan 4)
- SDCBP (syndecan binding protein)
- SLC4A8 (solute carrier family 4 member 8)
- SNF8 (SNF8, ESCRT-II complex subunit)
- SNX4 (sorting nexin 4)
- STAM (signal transducing adaptor molecule)
- STXBP1 (syntaxin binding protein 1)
- STXBP5L (syntaxin binding protein 5 like)
- SV2B (synaptic vesicle glycoprotein 2B)
- SV2C (synaptic vesicle glycoprotein 2C)
- SYK (spleen associated tyrosine kinase)
- SYT1 (synaptotagmin 1)
- SYT10 (synaptotagmin 10)
- SYT11 (synaptotagmin 11)
- SYT13 (synaptotagmin 13)
- SYT15 (synaptotagmin 15)
- SYT17 (synaptotagmin 17)
- SYT4 (synaptotagmin 4)
- SYT6 (synaptotagmin 6)
- SYT7 (synaptotagmin VII)
- SYT8 (synaptotagmin 8)
- SYT9 (synaptotagmin IX)
- SYTL4 (synaptotagmin like 4)
- UNC13D (unc-13 homolog D)
- VPS18 (VPS18 core subunit of CORVET and HOPS complexes)
- VPS4A (vacuolar protein sorting 4 homolog A)
- VPS4B (vacuolar protein sorting 4 homolog B)

GO term: regulation of exocytosis
Any process that modulates the frequency, rate or extent of exocytosis.
Identifier: GO:0017157
Parent terms: is a regulation of vesicle-mediated transport; is a regulation of secretion by cell
Regulates: regulates exocytosis
Child terms with annotated genes: negative regulation of exocytosis (10); positive regulation of exocytosis (33); regulation of exocytic insertion of neurotransmitter receptor to postsynaptic membrane (1); regulation of regulated secretory pathway (51); regulation of constitutive secretory pathway (1); regulation of exosomal secretion (13)
